GO term: lamin binding
Species: Homo sapiens
Database: Gene Ontology annotations
Description: Binding to lamin; any of a group of intermediate-filament proteins that form the fibrous matrix on the inner surface of the nuclear envelope.
Identifier: GO:0005521
Parent terms: is a protein binding
Aspect: molecular function
Evidence codes: IBA biological aspect of ancestor; IDA direct assay; IEA electronic annotation; IPI physical interaction; TAS traceable author statement

Genes annotated directly (10):
- SYNE1 (spectrin repeat containing nuclear envelope protein 1): enables, IPI with LMNA PMID:11801724
- SHMT1 (serine hydroxymethyltransferase 1): enables, IDA PMID:22235121
- NARF (nuclear prelamin A recognition factor): enables, IPI with LMNA PMID:10514485; IBA
- TMPO (thymopoietin): enables, TAS PMID:8530026; IEA
- SUN2 (Sad1 and UNC84 domain containing 2): enables, IDA PMID:19933576
- PKP1 (plakophilin 1): enables, IDA PMID:10852826
- IFI27 (interferon alpha inducible protein 27): enables, IDA PMID:22427340
- AKAP8L (A-kinase anchoring protein 8 like): enables, IDA PMID:11034899
- BNIP3L (BCL2 interacting protein 3 like): enables, IDA PMID:10381623; IPI with LMNA PMID:10381623
- LBR (lamin B receptor): enables, TAS PMID:8157662

Genes annotated directly: enables, IEA (7):
PLCB1, TOR1AIP1, SUN1, DMD, PRNP, TMEM201, PPP1CC
